GO term: medial cortex
Species: Aspergillus nidulans FGSC A4
Database: Gene Ontology annotations
Description: A medial cortical band overlaying the nucleus which acts as a landmark for contractile ring positioning and plays a role in cell cycle regulation.
Identifier: GO:0031097
Synonyms: medial ring
Parent terms: is a cell cortex region; part of cell division site
Child terms with annotated genes: medial cortex septin ring (1); medial cortical node (1)
Aspect: cellular component
Evidence codes: IBA biological aspect of ancestor; IEA electronic annotation

Genes annotated directly (4):
- ANIA_08831 (amphiphysin-like protein RVS161): is active in, IBA; IEA
- ANIA_04706 (type II myosin): located in, IEA
- ANIA_02516 (amphiphysin): is active in, IBA
- ANIA_07760 (BAR and SH3 domain-containing protein): is active in, IBA

Genes annotated directly: is active in, IEA (5):
- ANIA_00673 (actin-related protein 2)
- ANIA_06288 (protein mobA)
- ANIA_11104 (WASP family protein)
- kin1 (protein kin1)
- pfy1 (profilin)

Further genes annotated to more specific terms (2):
ANIA_06732, ANIA_03691
